Therapeutic Target Database, literature-reported target

Drugs by highest clinical status
Investigative: chaetocin (inhibitor)

Function: Weakly methylates histone H1 (in vitro). H3 'Lys-9' trimethylation represents a specific tag for epigenetic transcriptional repression by recruiting HP1 (CBX1, CBX3 and/or CBX5) proteins to methylated histones. Mainly functions in heterochromatin regions, thereby playing a central role in the establishment of constitutive heterochromatin at pericentric and telomere regions. H3 'Lys-9' trimethylation is also required to direct DNA methylation at pericentric repeats. SUV39H1 is targeted to histone H3 via its interaction with RB1 and is involved in many processes, such as repression of MYOD1-stimulated differentiation, regulation of the control switch for exiting the cell cycle and entering differentiation, repression by the PML-RARA fusion protein, BMP-induced repression, repression of switch recombination to IgA and regulation of telomere length. Component of the eNoSC (energy-dependent nucleolar silencing) complex, a complex that mediates silencing of rDNA in response to intracellular energy status and acts by recruiting histone-modifying enzymes. The eNoSC complex is able to sense the energy status of cell: upon glucose starvation, elevation of NAD(+)/NADP(+) ratio activates SIRT1, leading to histone H3 deacetylation followed by dimethylation of H3 at 'Lys-9' (H3K9me2) by SUV39H1 and the formation of silent chromatin in the rDNA locus. Recruited by the large PER complex to the E-box elements of the circadian target genes such as PER2 itself or PER1, contributes to the conversion of local chromatin to a heterochromatin-like repressive state through H3 'Lys-9' trimethylation. Histone methyltransferase that specifically trimethylates 'Lys-9' of histone H3 using monomethylated H3 'Lys-9' as substrate.
EC number: EC 2.1.1.43
Class: Methyltransferase
Synonyms: Suppressor of variegation 3-9 homolog 1; Su(var)3-9 homolog 1; SUV39H; Position-effect variegation 3-9 homolog; KMT1A; Histone-lysine N-methyltransferase SUV39H1; Histone H3-K9 methyltransferase 1; H3-K9-HMTase 1
Gene: SUV39H1
Target: Lysine N-methyltransferase 1A (SUV39H1)
